GO term: centriole
Species: Gallus gallus
Database: Gene Ontology annotations
Description: A cellular organelle, found close to the nucleus in many eukaryotic cells, consisting of a small cylinder with microtubular walls, 300-500 nm long and 150-250 nm in diameter. It contains nine short, parallel, peripheral microtubular fibrils, each fibril consisting of one complete microtubule fused to two incomplete microtubules. Cells usually have two centrioles, lying at right angles to each other. At division, each pair of centrioles generates another pair and the twin pairs form the pole of the mitotic spindle.
Identifier: GO:0005814
Parent terms: is a intracellular membraneless organelle; part of microtubule organizing center
Aspect: cellular component
Evidence codes: IBA biological aspect of ancestor; IEA electronic annotation; ISS sequence or structural similarity

Genes annotated directly (10):
- CFAP20 (cilia and flagella associated protein 20): located in, ISS; IEA
- DCTN1 (dynactin subunit 1): located in, IEA; ISS
- DZIP1L (DAZ interacting zinc finger protein 1 like): colocalizes with, IEA
- CEP41 (centrosomal protein 41): located in, IEA; ISS
- CEP112 (centrosomal protein 112): is active in, IEA
- CEP78 (centrosomal protein 78): is active in, IEA | located in, IEA
- DZIP1 (DAZ interacting zinc finger protein 1): colocalizes with, IEA | located in, IEA
- CEP43 (centrosomal protein 43): part of, IEA
- CEP250 (centrosomal protein 250): colocalizes with, IEA | is active in, IBA | located in, IEA
- GLE1 (GLE1 RNA export mediator): part of, IEA

Genes annotated directly: located in, IEA (70):
- NPHP4 (nephrocystin 4)
- MAPK15 (mitogen-activated protein kinase 15)
- CEP104 (centrosomal protein 104)
- TEDC1 (tubulin epsilon and delta complex 1)
- CEP55 (centrosomal protein 55)
- RAN (RAN, member RAS oncogene family)
- CEP131 (centrosomal protein 131)
- IFT43 (intraflagellar transport 43)
- CIBAR1 (CBY1 interacting BAR domain containing 1)
- CEP120 (centrosomal protein 120)
- CEP85 (centrosomal protein 85)
- CEP152 (centrosomal protein 152)
- MICALL1 (MICAL like 1)
- FAM161A (family with sequence similarity 161 member A)
- ROCK1 (Rho-associated, coiled-coil containing protein kinase 1)
- LRRCC1 (leucine rich repeat and coiled-coil centrosomal protein 1)
- CEP350 (centrosomal protein 350)
- CEP19 (centrosomal protein 19)
- DNAH9 (dynein axonemal heavy chain 9)
- KIF3A (kinesin family member 3A)
- BBS4 (Bardet-Biedl syndrome 4)
- IFT140 (intraflagellar transport 140)
- RAB34 (RAB34, member RAS oncogene family)
- STARD9 (StAR related lipid transfer domain containing 9)
- INTU (inturned planar cell polarity protein)
- CCNF (cyclin F)
- CCDC88A (coiled-coil domain containing 88A)
- CEP44 (centrosomal protein 44)
- A0A8V1AEI1
- MAGI2 (membrane associated guanylate kinase, WW and PDZ domain containing 2)
- KIF2A (kinesin heavy chain member 2A)
- TUBD1 (tubulin delta 1)
- HERC2 (HECT and RLD domain containing E3 ubiquitin protein ligase 2)
- PARP3 (poly(ADP-ribose) polymerase family member 3)
- CEP290 (centrosomal protein 290)
- IFT81 (intraflagellar transport 81)
- OFD1 (OFD1, centriole and centriolar satellite protein)
- HTT (huntingtin)
- KIF24 (kinesin family member 24)
- TUBGCP3 (tubulin gamma complex associated protein 3)
- STIL (SCL/TAL1 interrupting locus)
- TOPORS (TOP1 binding arginine/serine rich protein)
- ATXN10 (ataxin 10)
- ODF2 (outer dense fiber of sperm tails 2)
- AHI1 (Abelson helper integration site 1)
- ENKD1 (enkurin domain containing 1)
- CCDC102B (coiled-coil domain containing 102B)
- FTCD (formimidoyltransferase cyclodeaminase)
- RAB8A (RAB8A, member RAS oncogene family)
- PCM1 (pericentriolar material 1)
- PLK1 (polo like kinase 1)
- RAB11A (RAB11A, member RAS oncogene family)
- ODF2L (outer dense fiber of sperm tails 2 like)
- ARMC9 (armadillo repeat containing 9)
- CCDC146 (coiled-coil domain containing 146)
- SMO (smoothened, frizzled class receptor)
- PLK4 (polo like kinase 4)
- CFAP221 (cilia and flagella associated protein 221)
- CAPG (capping actin protein, gelsolin like)
- POC5 (POC5 centriolar protein)
- SFI1 (SFI1 centrin binding protein)
- TTBK2 (tau tubulin kinase 2)
- RP2 (RP2 activator of ARL3 GTPase)
- LRRC45 (leucine rich repeat containing 45)
- TSGA10 (testis specific 10)
- IFT20 (intraflagellar transport 20)
- BCCIP (BRCA2 and CDKN1A interacting protein)
- WDR34 (WD repeat domain 34)
- SIRT2 (sirtuin 2)
- TEKT2 (tektin 2)

Genes annotated directly: is active in, IBA | located in, IEA (31):
- IFT88 (intraflagellar transport 88)
- SCLT1 (sodium channel and clathrin linker 1)
- CEP164 (centrosomal protein 164)
- CEP89 (centrosomal protein 89)
- A0A8V0YN14
- CROCC (ciliary rootlet coiled-coil, rootletin)
- WDR90 (WD repeat domain 90)
- CENPJ (centromere protein J)
- SPICE1 (spindle and centriole associated protein 1)
- NIN (ninein)
- CCDC92 (coiled-coil domain containing 92)
- CEP162 (centrosomal protein 162)
- A0A8V1A166
- CNTLN (centlein, centrosomal protein)
- CEP170 (centrosomal protein 170)
- CCP110 (centriolar coiled-coil protein 110)
- CEP76 (centrosomal protein 76)
- CEP128 (centrosomal protein 128)
- PLK2 (polo like kinase 2)
- CEP135 (centrosomal protein 135)
- MPHOSPH9 (M-phase phosphoprotein 9)
- CCSAP (centriole, cilia and spindle associated protein)
- RSG1 (REM2 and RAB like small GTPase 1)
- RTTN (rotatin)
- CEP192 (centrosomal protein 192)
- CETN4 (centrin 4)
- C2CD3 (C2 domain containing 3 centriole elongation regulator)
- CEP83 (centrosomal protein 83)
- CEP97 (centrosomal protein 97)
- AGBL2 (ATP/GTP binding protein like 2)
- POC1B (POC1 centriolar protein B)

Genes annotated directly: is active in, IBA (13):
- A0A8V0ZFQ1
- ALMS1 (ALMS1, centrosome and basal body associated protein)
- CCDC57 (coiled-coil domain containing 57)
- CEP295 (centrosomal protein 295)
- CETN2 (centrin 2)
- IFT52 (intraflagellar transport 52)
- NEDD1 (NEDD1 gamma-tubulin ring complex targeting factor)
- POC1A (POC1 centriolar protein A)
- SAXO2 (stabilizer of axonemal microtubules 2)
- SDCCAG8 (serologically defined colon cancer antigen 8)
- TA3 (TALPID3)
- TALPID3
- TCP10 (t-complex 10)

Genes annotated directly: is active in, IBA | located in, IEA; ISS (4):
- SASS6 (SAS-6 centriolar assembly protein)
- CEP63 (centrosomal protein 63)
- SAXO6 (stabilizer of axonemal microtubules 6)
- FBF1 (Fas binding factor 1)
